Compound: WAY-645498
Species: Homo sapiens
Database: Probes & Drugs

Targets (6):
- ALDH1A1 (aldehyde dehydrogenase 1 family member A1): biochemical pActivity 4.6
- AMPC: biochemical pActivity 6.2
- HTT (huntingtin): biochemical pActivity 4.45
- LMNA (lamin A/C): biochemical pActivity 4.5
- POLB (DNA polymerase beta): biochemical pActivity 5.35
- TSHR (thyroid stimulating hormone receptor): biochemical pActivity 4.6
